Relations of Homo sapiens GGA2 in MSigDB transcription factor motif sets, through Pathway Commons

GGA2 has its expression controlled by ZEB1.